# decreased DN2 thymocyte number

Organism: Mus musculus
Source: Mouse Genome Informatics, Mammalian Phenotype annotations of single-gene genotypes

reduced number of thymocytes that have the cell surface marker phenotype CD4-negative, CD8-negative, CD44-positive, and CD25-positive

Genes whose perturbation gives this phenotype (7):
- Bcl11a (BCL11 transcription factor A): Bcl11a<tm1Ngc>/Bcl11a<+> PMID:23230003
- Cdk6 (cyclin dependent kinase 6): Cdk6<tm1Phin>/Cdk6<tm1Phin> PMID:21508411; Cdk6<tm2.1Phin>/Cdk6<tm2.1Phin> PMID:21508411; Cdk6<tm4.1Phin>/Cdk6<tm4.1Phin> PMID:21508411
- Ikzf1 (IKAROS family zinc finger 1): Ikzf1<tm2.1Smale>/Ikzf1<tm2.1Smale> PMID:24013668
- Lrrc8a (leucine rich repeat containing 8A VRAC subunit A): Lrrc8a<tm1.1Geha>/Lrrc8a<tm1.1Geha> PMID:24752297
- Msi2 (musashi RNA-binding protein 2): Msi2<Gt(E035H03)Wrst>/Msi2<Gt(E035H03)Wrst> PMID:21613258
- Tle4 (transducin-like enhancer of split 4): Tle4<tm1.2Dasw>/Tle4<tm1.2Dasw> PMID:25153823
- Zbtb1 (zinc finger and BTB domain containing 1): Zbtb1<m1Btlr>/Zbtb1<m1Btlr> PMID:22201126

Identifier: MP:0010132
Synonyms: decreased DN2 alpha-beta immature T lymphocyte number; decreased DN2 alpha-beta immature T-cell number; decreased DN2 alpha-beta immature T-lymphocyte number; decreased DN2 cell number; decreased DN2 immature T cell number; decreased TN2 cell number
Parent terms: is a decreased thymocyte number; is a decreased double-negative T cell number
